Pathway: RHO GTPase Effectors
Species: Rattus norvegicus
Database: Reactome, Enrichment Map gene sets
Identifier: 10184017
Note: members projected from human orthologs

Genes (241):
Abi1, Abi2, Abl1, Actb, Actg1, Actr2, Actr3, Ahctf1, Ar, Arpc1a, Arpc1b, Arpc2, Arpc3, Arpc4, Arpc5, Aurkb, B9d2, Baiap2, Birc5, Brk1, Btk, Bub1, Bub1b, Calm3, Cdc20,
Cdc25c, Cdc42, Cdca8, Cenpa, Cenpc, Cenpe, Cenpf, Cenph, Cenpi, Cenpk, Cenpl, Cenpm, Cenpn, Cenpo, Cenpp, Cenpq, Cenpt, Cenpu, Cftr, Cit, Ckap5, Clasp1, Clasp2, Clip1, Cyba,
Cybb, Cyfip1, Cyfip2, Daam1, Diaph1, Diaph3, Dlg4, Dsn1, Dvl1, Dvl2, Dvl3, Dync1h1, Dync1i1, Dync1i2, Dync1li1, Dync1li2, Dynll1, Dynll2, ENSRNOG00000062927, ENSRNOG00000066901, Ercc6l, Evl, Flna, Fmnl1, Fmnl2,
Gopc, Grb2, H2ab2, H2ac10, H2ac18, H2ac4, H2aj, H2ax, H2az2, H2bc1, H2bc12, H2bc27, H3c15, H3f3b, H4c1, Hist1h2bc, Hist1h2bo, Hist1h2bq, Incenp, Iqgap1, Iqgap2, Iqgap3, Itgb3bp, Kdm1a, Kdm4c,
Kif14, Kif18a, Kif2a, Kif2b, Kif2c, Kif5a, Kif5b, Klc1, Klc2, Klc3, Klc4, Knl1, Kntc1, Ktn1, Limk1, Lin7b, Mad1l1, Mad2l1, Mapk1, Mapk11, Mapk14, Mapk3, Mapre1, Mis12, Mrtfa,
Myh10, Myh14, Myh9, Myl12b, Myl6, Myl9, Mylk, Ncf1, Ncf2, Ncf4, Nck1, Nckap1, Nckap1l, Nckipsd, Ncoa2, Ndc80, Nde1, Ndel1, Nf2, Nox1, Nox3, Noxa1, Noxo1, Nsl1, Nudc,
Nuf2, Nup107, Nup133, Nup160, Nup37, Nup43, Nup85, Nup98, Pafah1b1, Pak1, Pak2, Pak3, Pdpk1, Pfn1, Pfn2, Pik3c3, Pik3r4, Pin1, Pkn1, Pkn2, Plk1, Pmf1, Ppp1cb, Ppp1cc, Ppp1r12a,
Ppp1r12b, Ppp1r14a, Ppp2ca, Ppp2cb, Ppp2r1a, Ppp2r1b, Ppp2r5a, Ppp2r5b, Ppp2r5c, Ppp2r5d, Ppp2r5e, Prc1, Prkca, Prkcb, Prkcd, Prkcz, Ptk2, Rac1, Rac2, Ranbp2, Rangap1, Rcc2, Rhoa, Rhob, Rhod,
Rhog, Rhoq, Rhpn1, Rhpn2, Rock1, Rock2, Rps27, Rtkn, S100a8, S100a9, Scai, Sec13, Sfn, Sgo1, Sgo2, Ska1, Ska2, Ska2l1, Spc24, Spc25, Spdl1, Src, Srf, Srgap2, Taok1,
Tax1bp3, Wasf1, Wasf2, Wasf3, Wipf1, Wipf3, Xpo1, Ywhab, Ywhae, Ywhag, Ywhah, Ywhaq, Ywhaz, Zw10, Zwilch, Zwint
